COLO-668
Homo sapiens, Harmonizome dataset COSMIC Cell Line Gene CNV Profiles

disease: carcinoma, oat cell (Cell Line Ontology, CLO_0002549)

Set type: cell line
Association: gene-cell line associations by copy number variation of gene across cell lines
Measurement: copy number variation by microarray

High copy number (22):
- NFYC (nuclear transcription factor Y subunit gamma)
- RIMS3 (regulating synaptic membrane exocytosis 3)
- ZFP69B (ZFP69 zinc finger protein B)
- ZNF684 (zinc finger protein 684)
- MACF1 (microtubule actin crosslinking factor 1)
- EXO5 (exonuclease 5)
- ZFP69 (ZFP69 zinc finger protein)
- HEYL (hes related family bHLH transcription factor with YRPW motif like)
- COL9A2 (collagen type IX alpha 2 chain)
- SMAP2 (small ArfGAP2)
- TMCO2 (transmembrane and coiled-coil domains 2)
- ZMPSTE24 (zinc metallopeptidase STE24)
- BMP8A (bone morphogenetic protein 8a)
- NT5C1A (5'-nucleotidase, cytosolic IA)
- RLF (RLF zinc finger)
- HPCAL4 (hippocalcin like 4)
- CAP1 (cyclase associated actin cytoskeleton regulatory protein 1)
- MFSD2A (MFSD2 lysolipid transporter A, lysophospholipid)
- PPIE (peptidylprolyl isomerase E)
- OXCT2 (3-oxoacid CoA-transferase 2)
- BMP8B (bone morphogenetic protein 8b)
- TRIT1 (tRNA isopentenyltransferase 1)

Low copy number (13):
TENM2, BMPR1A, LDB3, LRRTM2, SIL1, CTNNA1, SOX2-OT, SOX2, ZNF419, PRKG1, MIR605, LOC727924, CES1P1
